# cardiovascular system disease

Organism: Homo sapiens
Source: Harmonizome dataset DISEASES Curated Gene-Disease Association Evidence Scores
Set type: disease
Association: gene-disease associations by integrating evidence from manual literature curation
Measurement: association by literature curation

A disease of anatomical entity which occurs in the blood, heart, blood vessels or the lymphatic system that passes nutrients (such as amino acids and electrolytes), gases, hormones, blood cells or lymph to and from cells in the body to help fight diseases and help stabilize body temperature and pH to maintain homeostasis. (Human Disease Ontology, DOID_1287)

Genes (123):
- SCN1B (sodium voltage-gated channel beta subunit 1)
- SCN2B (sodium voltage-gated channel beta subunit 2)
- MYH7 (myosin heavy chain 7)
- BAG3 (BAG cochaperone 3)
- HLA-B (major histocompatibility complex, class I, B)
- SLC2A10 (solute carrier family 2 member 10)
- TLL1 (tolloid like 1)
- F12 (coagulation factor XII)
- SCO2 (synthesis of cytochrome C oxidase 2)
- KCNQ1 (potassium voltage-gated channel subfamily Q member 1)
- KCNA5 (potassium voltage-gated channel subfamily A member 5)
- ACADVL (acyl-CoA dehydrogenase very long chain)
- HLA-DPB1 (major histocompatibility complex, class II, DP beta 1)
- ANKRD1 (ankyrin repeat domain 1)
- NKX2-5 (NK2 homeobox 5)
- TBX20 (T-box transcription factor 20)
- JUP (junction plakoglobin)
- CRYAB (crystallin alpha B)
- RSAD2 (radical S-adenosyl methionine domain containing 2)
- SMAD3 (SMAD family member 3)
- ABCA1 (ATP binding cassette subfamily A member 1)
- RYR2 (ryanodine receptor 2)
- BRAF (B-Raf proto-oncogene, serine/threonine kinase)
- ABCC9 (ATP binding cassette subfamily C member 9)
- CSRP3 (cysteine and glycine rich protein 3)
- MAP2K2 (mitogen-activated protein kinase kinase 2)
- NEXN (nexilin F-actin binding protein)
- KCNJ2 (potassium inwardly rectifying channel subfamily J member 2)
- NPPA (natriuretic peptide A)
- KCNE3 (potassium voltage-gated channel subfamily E regulatory subunit 3)
- CORIN (corin, serine peptidase)
- TNNC1 (troponin C1, slow skeletal and cardiac type)
- FBN1 (fibrillin 1)
- SDHA (succinate dehydrogenase complex flavoprotein subunit A)
- DSG2 (desmoglein 2)
- CTNNA3 (catenin alpha 3)
- SERPING1 (serpin family G member 1)
- ITPKC (inositol-trisphosphate 3-kinase C)
- DNAJC19 (DnaJ heat shock protein family (Hsp40) member C19)
- GPD1L (glycerol-3-phosphate dehydrogenase 1 like)
- APOB (apolipoprotein B)
- CALR3 (calreticulin 3)
- MAP2K1 (mitogen-activated protein kinase kinase 1)
- MYH11 (myosin heavy chain 11)
- CACNA1C (calcium voltage-gated channel subunit alpha1 C)
- STOX1 (storkhead box 1)
- DSC2 (desmocollin 2)
- EPHX1 (epoxide hydrolase 1)
- PKP2 (plakophilin 2)
- EMD (emerin)
- TNNI3 (troponin I3, cardiac type)
- COL3A1 (collagen type III alpha 1 chain)
- ACTN2 (actinin alpha 2)
- CACNB2 (calcium voltage-gated channel auxiliary subunit beta 2)
- TGFBR2 (transforming growth factor beta receptor 2)
- NUP155 (nucleoporin 155)
- FKTN (fukutin)
- TAFAZZIN (tafazzin, phospholipid-lysophospholipid transacylase)
- AGK (acylglycerol kinase)
- SCN9A (sodium voltage-gated channel alpha subunit 9)
- MYL2 (myosin light chain 2)
- MYBPC3 (myosin binding protein C3)
- TGFB2 (transforming growth factor beta 2)
- AARS2 (alanyl-tRNA synthetase 2, mitochondrial)
- SGCD (sarcoglycan delta)
- FKRP (fukutin related protein)
- GATAD1 (GATA zinc finger domain containing 1)
- CETP (cholesteryl ester transfer protein)
- APOBR (apolipoprotein B receptor)
- CITED2 (Cbp/p300 interacting transactivator with ED-rich tail 2)
- SCN5A (sodium voltage-gated channel alpha subunit 5)
- PSEN2 (presenilin 2)
- SCN3B (sodium voltage-gated channel beta subunit 3)
- DMD (dystrophin)
- LMNA (lamin A/C)
- HCN4 (hyperpolarization activated cyclic nucleotide gated potassium channel 4)
- ELN (elastin)
- LAMA4 (laminin subunit alpha 4)
- TGFB3 (transforming growth factor beta 3)
- KRAS (KRas proto-oncogene, GTPase)
- PLN (phospholamban)
- ZFPM2 (zinc finger protein, FOG family member 2)
- DSP (desmoplakin)
- LDB3 (LIM domain binding 3)
- ACTC1 (actin alpha cardiac muscle 1)
- LDLRAP1 (low density lipoprotein receptor adaptor protein 1)
- MYH6 (myosin heavy chain 6)
- GJA5 (gap junction protein alpha 5)
- TSFM (Ts translation elongation factor, mitochondrial)
- TTN (titin)
- RBM20 (RNA binding motif protein 20)
- TPM1 (tropomyosin 1)
- ADAMTS13 (ADAM metallopeptidase with thrombospondin type 1 motif 13)
- MTO1 (mitochondrial tRNA translation optimization 1)
- SLC25A4 (solute carrier family 25 member 4)
- MYLK2 (myosin light chain kinase 2)
- TMPO (thymopoietin)
- TMEM43 (transmembrane protein 43)
- MYLK (myosin light chain kinase)
- ACTA2 (actin alpha 2, smooth muscle)
- MYPN (myopalladin)
- TGFBR1 (transforming growth factor beta receptor 1)
- JPH2 (junctophilin 2)
- BMPR2 (bone morphogenetic protein receptor type 2)
- VCL (vinculin)
- APOA1 (apolipoprotein A1)
- KCNE2 (potassium voltage-gated channel subfamily E regulatory subunit 2)
- CAV3 (caveolin 3)
- TNNT2 (troponin T2, cardiac type)
- DES (desmin)
- GATA6 (GATA binding protein 6)
- TCAP (titin-cap)
- MYOZ2 (myozenin 2)
- GATA5 (GATA binding protein 5)
- EYA4 (EYA transcriptional coactivator and phosphatase 4)
- GATA4 (GATA binding protein 4)
- PRKG1 (protein kinase cGMP-dependent 1)
- PRDM16 (PR/SET domain 16)
- MYL3 (myosin light chain 3)
- PSEN1 (presenilin 1)
- LPA (lipoprotein(a))
- PRKAG2 (protein kinase AMP-activated non-catalytic subunit gamma 2)
- SCN4B (sodium voltage-gated channel beta subunit 4)
